# ORPHENADRINE HYDROCHLORIDE

Organism: Homo sapiens
Source: Harmonizome dataset DGIdb Drug Targets 2026
Set type: drug
Association: protein-drug associations by data aggregation and curation
Measurement: association by data aggregation

Genes (20):
GRIN3B, GRIN3A, GRIN1, GRIN2D, SCN7A, GRIN2C, SCN11A, GRIN2A, SCN3A, SCN4A, SCN2A, SCN8A, SCN1A, GRIN2B, SCN10A, SCN9A, SCN5A, SLC6A2, HRH1, KCNH2

Link: https://dgidb.org/results?searchType=drug&searchTerms=ORPHENADRINE HYDROCHLORIDE
